Gene list: Lysosomal storage disease
Species: Homo sapiens
Database: Enrichr library Jensen DISEASES
Set type: genes associated with a disease
Resource: http://diseases.jensenlab.org/

Genes (10):
APOE, CTSA, CTSS, IGF2R, LAMP1, M6PR, OSTM1, RAB7A, SKAP2, SLC17A5
